GO term: hydrolase activity, acting on carbon-nitrogen (but not peptide) bonds, in cyclic amidines
Species: Pseudomonas aeruginosa PAO1
Database: Gene Ontology annotations
Description: Catalysis of the hydrolysis of any non-peptide carbon-nitrogen bond in a cyclic amidine, a compound of the form R-C(=NH)-NH2.
Identifier: GO:0016814
Parent terms: is a hydrolase activity, acting on carbon-nitrogen (but not peptide) bonds
Child terms with annotated genes: adenine deaminase activity (1); adenosine deaminase activity (4); cytosine deaminase activity (1); dCTP deaminase activity (1); diaminohydroxyphosphoribosylaminopyrimidine deaminase activity (1); guanine deaminase activity (2); cyclohydrolase activity (9); isoguanine deaminase activity (1); 1-pyrroline-4-hydroxy-2-carboxylate deaminase activity (1); guanosine deaminase activity (1); 5'-methylthioadenosine deaminase activity (1); 8-oxoguanine deaminase activity (1)
Aspect: molecular function
Evidence codes: IEA electronic annotation

Genes annotated directly (3):
- PA3170 (N-ethylammeline chlorohydrolase): enables, IEA
- PA0142 (8-oxoguanine deaminase): enables, IEA
- codA (cytosine deaminase): enables, IEA

Further genes annotated to more specific terms (19):
- folD (bifunctional 5,10-methylene-tetrahydrofolate dehydrogenase/ 5,10-methylene-tetrahydrofolate cyclohydrolase)
- folE1 (GTP cyclohydrolase I)
- folE2 (GTP cyclohydrolase I)
- hisE (phosphoribosyl-ATP pyrophosphatase)
- hisI (phosphoribosyl-AMP cyclohydrolase)
- PA0134 (guanine deaminase)
- PA0148 (adenosine deaminase)
- PA1254 (dihydrodipicolinate synthetase)
- PA1469 (hypothetical protein)
- PA1521 (guanine deaminase)
- PA2499 (deaminase)
- PA3480 (deoxycytidine triphosphate deaminase)
- PA3767 (hypothetical protein)
- PA4543 (hypothetical protein)
- PA5539 (GTP cyclohydrolase)
- purH (bifunctional phosphoribosylaminoimidazolecarboxamide formyltransferase/IMP cyclohydrolase)
- ribA (GTP cyclohydrolase II)
- ribB (3,4-dihydroxy-2-butanone-4-phosphate synthase)
- ribD (riboflavin-specific deaminase/reductase)
